essential fructosuria
Xenopus laevis, Alliance of Genome Resources disease annotations

A carbohydrate metabolic disorder characterized by elevated fructose levels in the blood and urine following ingestion of fructose and related sugars that has material basis in homozygous or compound heterozygous mutation in KHK on chromosome 2p23.3.

Identifier: DOID:0111680
Synonyms: Essential benign fructosuria; fructokinase deficiency; Fructosuria; Hepatic fructokinase deficiency; Ketohexokinase deficiency
Parent terms: is a autosomal recessive disease; is a Fructose Metabolism, Inborn Errors
Evidence codes: IEA electronic annotation

Associated genes (1):
- khk.S (ketohexokinase S homeolog): implicated via orthology, IEA based on KHK (Hsa)
